Relations of Homo sapiens CLCN6 in MSigDB transcription factor motif sets, through Pathway Commons

CLCN6 has its expression controlled by NKX2-1; PAX4; TCF3.